# steroid binding

Organism: Schizosaccharomyces pombe
Source: Gene Ontology annotations
Aspect: molecular function
Evidence codes: ISM sequence model

Binding to a steroid, any of a large group of substances that have in common a ring system based on 1,2-cyclopentanoperhydrophenanthrene.

Genes annotated directly (1):
- dap1 (cytochrome P450 regulator Dap1): enables, ISM

Further genes annotated to more specific terms (10):
cut8, ltc1, npc2, osh2, osh3, osh41, osh42, osh6, oss1, scp1

Identifier: GO:0005496
Parent terms: is a lipid binding
Child terms with annotated genes: sterol binding (10)
